Gene list: frg1
Organism: Homo sapiens
Source: Harmonizome dataset GeneRIF Biological Term Annotations
Set type: biological term
Association: gene-biological term associations from literature-supported statements describing functions of genes
Measurement: association by literature curation
FSHD region gene 1. This gene maps to a location 100 kb centromeric of the repeat units on chromosome 4q35 which are deleted in facioscapulohumeral muscular dystrophy (FSHD). It is evolutionarily conserved and has related sequences on multiple human chromosomes but DNA sequence analysis did not reveal any homology to known genes. In vivo studies demonstrate the encoded protein is localized to the nucleolus. [provided by RefSeq, Jul 2008] (NCBI Entrez Gene Database, 2483)

Genes (3):
- FRG1 (FSHD region gene 1)
- KMT5B (lysine methyltransferase 5B)
- SLC25A4 (solute carrier family 25 member 4)
